endocrine pancreas development
Rattus norvegicus, Gene Ontology annotations

The process whose specific outcome is the progression of the endocrine pancreas over time, from its formation to the mature structure. The endocrine pancreas is made up of islet cells that produce insulin, glucagon and somatostatin.

Identifier: GO:0031018
Parent terms: is a animal gross anatomical part developmental process; part of pancreas development; part of endocrine system development
Child terms with annotated genes: type B pancreatic cell differentiation (31); pancreatic A cell differentiation (8); pancreatic D cell differentiation (1); pancreatic PP cell differentiation (2); pancreatic epsilon cell differentiation (1)
Aspect: biological process
Evidence codes: IBA biological aspect of ancestor; IEA electronic annotation; IEP expression pattern; IMP mutant phenotype; ISO sequence orthology; ISS sequence or structural similarity

Genes annotated directly (13):
- Bak1 (BCL2-antagonist/killer 1): involved in, IEP PMID:11000281
- Dsg2 (desmoglein 2): involved in, ISO
- Rfx3 (regulatory factor X3): involved in, IEA; ISO
- Hnf1b (HNF1 homeobox B): involved in, ISO; ISS PMID:1677179
- Rfx6 (regulatory factor X, 6): involved in, IBA; IEA; ISO
- Il6r (interleukin 6 receptor): involved in, ISO
- Neurod1 (neuronal differentiation 1): involved in, ISS; ISO
- Clu (clusterin): involved in, IMP PMID:16411126
- Eif2ak3 (eukaryotic translation initiation factor 2 alpha kinase 3): involved in, ISS; IEA; ISO
- Anxa1 (annexin A1): involved in, IEP PMID:7527053
- Il6 (interleukin 6): involved in, ISO
- Foxa2 (forkhead box A2): acts upstream of or within, ISO | involved in, ISO
- Pdx1 (pancreatic and duodenal homeobox 1): acts upstream of or within, ISO | involved in, IEA

Genes annotated directly: acts upstream of or within, ISO (14):
Gip, Gipr, Insm1, Mnx1, Myt1, Nkx2-2, Nkx6-1, Nkx6-2, Onecut1, Onecut2, Pde3b, Sox4, Sox9, Zfp800

Further genes annotated to more specific terms (25):
- Arx (aristaless related homeobox)
- Bmp4 (bone morphogenetic protein 4)
- Bmp5 (bone morphogenetic protein 5)
- Bmp6 (bone morphogenetic protein 6)
- Cdh2 (cadherin 2)
- Cdk6 (cyclin-dependent kinase 6)
- Dll1 (delta like canonical Notch ligand 1)
- Gata6 (GATA binding protein 6)
- Ier3ip1 (immediate early response 3 interacting protein 1)
- Men1 (menin 1)
- Mir214 (microRNA 214)
- Mir375 (microRNA 375)
- Mir503 (microRNA 503)
- Mir503-2 (microRNA mir-503-2)
- Mir541 (microRNA 541)
- Mir7-1 (microRNA 7-1)
- Mir7-2 (microRNA 7-2)
- Pax4 (paired box 4)
- Pax6 (paired box 6)
- Pdpk1 (3-phosphoinositide dependent protein kinase-1)
- Reg1a (regenerating family member 1 alpha)
- Sidt2 (SID1 transmembrane family, member 2)
- Smo (smoothened, frizzled class receptor)
- Vhl (von Hippel-Lindau tumor suppressor)
- Wnt5a (Wnt family member 5A)
